UCA1 (Homo sapiens): relations recorded in curated interaction databases

UCA1 interacts with CDH1 (BioGRID) [PMID 32805084]; EZH2 (BioGRID) [PMID 32537408].